Organism: Homo sapiens
Source: Harmonizome dataset GO Biological Process Annotations 2023
Set type: biological process
Association: gene-biological process associations from curated gene annotations
Measurement: association by literature curation

Genes (7):
EXOSC2, ZCCHC7, EXOSC3, EXOSC10, EXOSC8, EXOSC7, EXOSC9

Gene set: nuclear polyadenylation-dependent ncRNA catabolic process
The chemical reactions and pathways occurring in the nucleus and resulting in the breakdown of a noncoding RNA (ncRNA) molecule, initiated by the enzymatic addition of a sequence of adenylyl residues (polyadenylation) at the 3' end the target ncRNA. (Gene Ontology, GO_0071046)
Link: http://amigo.geneontology.org/amigo/term/GO_0071046
